abnormal oogenesis
Mus musculus, Mouse Genome Informatics, Mammalian Phenotype annotations of single-gene genotypes

atypical formation or failure to form the female germ cells

Identifier: MP:0001931
Parent terms: is a abnormal gametogenesis; is a abnormal cell differentiation
Child terms with annotated genes: abnormal oocyte morphology (139); abnormal female meiosis (88)

Genes whose perturbation gives this phenotype (30):
- 4930447C04Rik (RIKEN cDNA 4930447C04 gene): 4930447C04Rik<em1Amp>/4930447C04Rik<em1Amp> PMID:27796301
- Ankrd31 (ankyrin repeat domain 31): Ankrd31<em1Sky>/Ankrd31<em1Sky> PMID:31003867
- Atm (ataxia telangiectasia mutated): Atm<tm1Mfl>/Atm<tm1Mfl> PMID:11389091
- Atr (ataxia telangiectasia and Rad3 related): Atr<tm1Ofc>/Atr<tm1Ofc> PMID:19620979
- Cdk2 (cyclin dependent kinase 2): Cdk2<tm1Kald>/Cdk2<tm1Kald> PMID:14561402
- Clpp (caseinolytic mitochondrial matrix peptidase proteolytic subunit): Clpp<Gt(IST11134F10)Tigm>/Clpp<Gt(IST11134F10)Tigm> PMID:23851121; Clpp<Gt(IST13563G11)Tigm>/Clpp<Gt(IST13563G11)Tigm> PMID:23851121
- Dmc1 (DNA meiotic recombinase 1): Dmc1<tm1Jcs>/Dmc1<tm1Jcs> PMID:9660953; Dmc1<tm1Tkm>/Dmc1<tm1Tkm> PMID:9660954
- Dnmt3l (DNA methyltransferase 3-like): Dnmt3l<tm1Enl>/Dnmt3l<tm1Enl> PMID:11934864; Dnmt3l<tm1Bes>/Dnmt3l<tm1Bes> PMID:11719692
- Figla (folliculogenesis specific basic helix-loop-helix): Figla<tm1Dean>/Figla<tm1Dean> PMID:32086523
- Gdf9 (growth differentiation factor 9): Gdf9<tm1Zuk>/Gdf9<tm1Zuk> PMID:8849725
- Gpr3 (G-protein coupled receptor 3): Gpr3<tm1Cled>/Gpr3<tm1Cled> PMID:15956199
- Hfm1 (helicase for meiosis 1): Hfm1<Gt(OST347241)Lex>/Hfm1<Gt(OST347241)Lex> PMID:23555294
- Irs2 (insulin receptor substrate 2): Irs2<tm1Mfw>/Irs2<tm1Mfw> PMID:11014193
- Kash5 (KASH domain containing 5): Kash5<tm1b(KOMP)Wtsi>/Kash5<tm1b(KOMP)Wtsi> PMID:24062341
- Lhx8 (LIM homeobox protein 8): Lhx8<tm1Lmgd>/Lhx8<tm1Lmgd> PMID:32086523
- Lsm14b (LSM family member 14B): Lsm14b<tm1a(KOMP)Mbp>/Lsm14b<tm1a(KOMP)Mbp> PMID:37083226
- Mad2l2 (MAD2 mitotic arrest deficient-like 2): Mad2l2<tm1Ymu>/Mad2l2<tm1Ymu> PMID:23463509
- Nos3 (nitric oxide synthase 3, endothelial cell): Nos3<tm1Plh>/Nos3<tm1Plh> PMID:9607805
- Npr2 (natriuretic peptide receptor 2): Npr2<pwe>/Npr2<pwe> PMID:23065701
- Oca2 (oculocutaneous albinism II): Oca2<p-6H>/Oca2<p-6H> PMID:9689098
- Pabpc1l (poly(A) binding protein, cytoplasmic 1-like): Pabpc1l<tm1.1Esel>/Pabpc1l<tm1.1Esel> PMID:22621333
- Patl2 (protein associated with topoisomerase II homolog 2 (yeast)): Patl2<tm1b(EUCOMM)Hmgu>/Patl2<tm1b(EUCOMM)Hmgu> PMID:29661911
- Prlr (prolactin receptor): Prlr<tm1Cnp>/Prlr<tm1Cnp> PMID:9009200
- Rec114 (REC114 meiotic recombination protein): Rec114<tm1(KOMP)Wtsi>/Rec114<tm1(KOMP)Wtsi> PMID:30569039; Rec114<tm1.2(KOMP)Wtsi>/Rec114<tm1.2(KOMP)Wtsi> PMID:30569039
- Rspo1 (R-spondin 1): Rspo1<tm1Mcch>/Rspo1<tm1Mcch> PMID:24036309
- Sohlh1 (spermatogenesis and oogenesis specific basic helix-loop-helix 1): Sohlh1<tm1Rajk>/Sohlh1<tm1Rajk> PMID:16690745
- Sohlh2 (spermatogenesis and oogenesis specific basic helix-loop-helix 2): Sohlh2<tm1Miya>/Sohlh2<tm1Miya> PMID:19014927
- Spo11 (SPO11 initiator of meiotic double stranded breaks): Spo11<tm1Mjn>/Spo11<tm1Mjn> PMID:11106739; Spo11<tm1Bdm>/Spo11<tm1Bdm> PMID:23754961
- Vrk1 (vaccinia related kinase 1): Vrk1<Gt(RRR178)Byg>/Vrk1<Gt(RRR178)Byg> PMID:21277975
- Wnt4 (WNT family member 4): Wnt4<tm1Amc>/Wnt4<tm1Amc> PMID:9989404; Wnt4<tm1Amc>/Wnt4<tm3(EGFP/cre)Amc> PMID:24036309

Further genes annotated to more specific terms (160):
1700028K03Rik, Adrm1, Akap1, Ambp, at, Bcl2, Bmi1, Bmp15, Brwd1, C1galt1, Casp2, Ccnb1ip1, Ccnb3, Cd9, Cdc20, Cdc23, Cdc25b, Cdk5rap2, Cenpv, Cep250, Cep63, Chd9, Cks2, Clspn, Cntd1,
Cpeb1, Ddx4, Dicer1, Dnd1, Eef2k, Elavl2, Exo1, Exosc10, Fads2, Fancc, Fbxo43, Fetub, Fmn2, Fmr1, Foxc1, Foxo3, Fshr, Gja4, Hmmr, Hormad1, Hormad2, Hsf1, Hsf2, Hsf2bp, Immp2l,
Inha, Kdm3b, Kif18a, Kit, Kitl, Lepr, Lfng, Lhb, Lin28a, Lmna, Majin, Marf1, Mcm8, Mcm9, Mcmdc2, Mei1, mei11b, Meikin, Meiob, Meioc, Meiosin, Mirc5, Misfadt, Mlh1, Mlh3,
Morc2b, Mos, Msh4, Msh5, mt-Tk, Nbn, Nemp1, Nlrp2, Nlrp4f, Nobox, Npm2, Nppc, Nrip1, Om, Pabpn1l, Padi6, Pde3a, Peg3, Pepd, Prdm1, Prdm9, Prr19, Ptger2, Rad21, Rad21l,
Rad51c, Ranbp9, Rbm46, Rec8, repro14, repro36, Rnf111, Rnf114, Scarb1, Sgo2a, Sh2b1, Slx4, Smarcad1, Smc1b, Sox3, Spata22, Spdya, Spin1, Stag3, Stra8, Sun1, Syce1, Syce2, Syce3, Sycp2,
Sycp2l, Sycp3, Taf4b, Tbpl2, Tdrd1, Tent5b, Terb1, Terb2, Terc, Tet1, Tex12, Tgfbr3l, Tm9sf5, Trim37, Trip13, Trp73, Ubb, Ube2s, Ube3a, Uchl1, Usp1, Wdr48, Wdr62, Ybx2, Ythdc2,
Zar1, Zar1l, Zc3hc1, Zcchc8, Zcwpw1, Zfp296, Zfx, Zp1, Zp2, Zp3
